# Mydriasis (MP:0002546)

Organism: Mus musculus
Source: Enrichr library KOMP2 Mouse Phenotypes 2022
Set type: genes associated with a phenotype
Resource: https://www.mousephenotype.org/

Genes (24):
R3hcc1l, Lpcat1, Emc8, Ncald, Hps6, Pus1, Trpm1, Dync1li1, Usp31, Ppat, Ik, Aqp11, Hsf2, Sdc4, Fgf7, Diaph3, Jmjd1c, Abhd17b, Plekha5, Catsperz, Kdm8, Fam163a, Ccdc191, Grm6
